Organism: Xenopus laevis
Source: Alliance of Genome Resources disease annotations
Evidence codes: IEA electronic annotation

Associated genes (1):
- htra2.S (htra serine peptidase 2 S homeolog): implicated via orthology, IEA based on HTRA2 (Hsa)

Disease: 3-methylglutaconic aciduria type 8
A 3-methylglutaconic aciduria that has material basis in homozygous mutation in the HTRA2 gene on chromosome 2p13.1.
Identifier: DOID:0070000
Synonyms: 3-methylglutaconic aciduria type VIII; 3-methylglutaconic aciduria type VIII, MGCA8; MGCA8
Parent terms: is a autosomal recessive disease; is a 3-methylglutaconic aciduria
